# brs

Organism: Homo sapiens
Source: Harmonizome dataset GeneRIF Biological Term Annotations
Set type: biological term
Association: gene-biological term associations from literature-supported statements describing functions of genes
Measurement: association by literature curation

Genes (12):
SCN1B SCN3B CYP11B2 CACNA1C BDKRB2 KCNE3 NOS3 SCN5A KCND3 KCNE5 SCN10A FGF12
